Disease: Aicardi syndrome
Species: Homo sapiens
Database: GenCC gene-disease validity submissions
Identifier: MONDO:0010568

Genes (2):
- OCEL1 (occludin/ELL domain containing 1): limited (autosomal dominant, Illumina) PMID:26091538
- TEAD1 (TEA domain transcription factor 1): limited (autosomal dominant, Ambry Genetics)
